# NR2F1 (nuclear receptor subfamily 2 group F member 1) (part 1 of 2)

Organism: Homo sapiens
Source: UniBind robust binding sites
Method: ChIP-seq peaks with a well-placed motif match, within 1000 bases of a transcription start site; from most of the collection's experiments

Genes with a site, most supported first (3502):
ENSG00000268903, NOC2L, UBE2J2, ACAP3, INTS11, CPTP, MIB2, AL691432.2, NADK, PRKCZ, PRKCZ-DT, TNFRSF14, ENSG00000238164, MMEL1, MMEL1-AS1, TPRG1L, AL513320.1, SMIM1, LRRC47, KCNAB2, ENSG00000285629, ICMT, ICMT-DT, AL031848.1, ZBTB48,
ENSG00000238290, ENSG00000227634, ENO1, ENO1-AS1, ENSG00000289914, H6PD, AL928921.1, UBE4B, KIF1B, ENSG00000215785, MASP2, MAD2L2, MTHFR, MIIP, CASP9, AGMAT, DDI2, SLC25A34, ENSG00000237938, TMEM82, FBLIM1, ZBTB17, ENSG00000186301, CROCCP2, SLC66A1,
AKR7A2, ENSG00000158747, MICOS10, MICOS10-DT, ENSG00000270136, UBXN10, PLA2G2C, LOC124903871, ECE1, RAP1GAP, USP48, ENSG00000285959, CDC42, ENSG00000285752, ZBTB40, RNU6-514P, ZNF436, ZNF436-AS1, LYPLA2, GALE, CLIC4, EXTL1, ZPLD2P, CEP85, RPS6KA1,
ENSG00000289554, TRNP1, PHACTR4, RAB42, TAF12, AL360012.1, RNU11, YTHDF2, ENSG00000289291, RPL27P4, AL357500.1, LINC01648, PUM1, ENSG00000215900, SNRNP40, ZCCHC17, FABP3, ENSG00000284543, PEF1, ENSG00000235790, AC114488.3, PTP4A2, LOC128031832, EIF3I, TMEM234,
BSDC1, AL031602.2, AK2, AZIN2, TRIM62, AL513327.1, AC099565.1, SMIM12, CLSPN, CFAP97P1, MNMIP1, MRPS15, MEAF6, MANEAL, FHL3, AKIRIN1, RLF, ZNF684, LOC100128362, AL391730.2, SCMH1, SCMH1-DT, AC093151.8, PPIH, CLDN19,
MED8, SZT2, B4GALT2, CCDC24, LOC107984948, ERI3, KIF2C, RPS8, AL592166.1, SNORD55, DYNLT4, BTBD19, ENSG00000290041, PRDX1, POMGNT1, MOB3C, EPS15, KTI12, AL445685.1, ENSG00000285839, COA7, LOC100652967, SLC1A7, CPT2, MAGOH,
MAGOH-DT, CYB5R5, PARS2, PCSK9, LINC01767, PRKAA2, FYB2, MYSM1, LINC02777, HSD52, NFIA-AS1, KANK4, USP1, PGM1, AK4, MIER1, SERBP1, ENSG00000224493, RPF1, GNG5, HS2ST1, ENSG00000225446, LINC02609, ZNF644, ENSG00000224093,
F3, ENSG00000288736, SNX7, PALMD, CDC14A, AL589990.1, SORT1, PSMA5, AL450468.2, KCNC4, KCNC4-DT, LAMTOR5, LAMTOR5-AS1, CEPT1, DRAM2, CHI3L2, LRIG2, LRIG2-DT, PHTF1, DCLRE1B, AP4B1, MAB21L3, NBPF20, PEX11B, GNRHR2,
LIX1L-AS1, RBM8A, ENSG00000280778, ENSG00000289565, TXNIP, RNVU1-6, AC239799.2, ACP6, RNVU1-3, ENSG00000286185, NOTCH2NLC, ENSG00000206828, LINC00869, ANP32E, ARNT, LYSMD1, ENSG00000163156, ZNF687, ZNF687-AS1, PI4KB, AL391069.3, AL589765.1, CELF3, S100A16, CHTOP,
ENSG00000271853, AL162258.2, DENND4B, ENSG00000289935, SLC39A1, CREB3L4, AL358472.3, ADAR, SHC1, CKS1B, FLAD1, SLC50A1, THBS3, MTX1, RUSC1, RUSC1-AS1, ASH1L, MSTO1, RIT1, KHDC4, RXFP4, ARHGEF2, LAMTOR2, LMNA, RHBG,
MIR9-1HG, NAXE, CRABP2, MRPL24, TAGLN2, ENSG00000228917, DEDD, B4GALT3, MPZ, ENSG00000273112, DUSP12, MGST3, TMCO1, ENSG00000224358, UCK2, ADCY10, ATP1B1, PRDX6, PRDX6-AS1, SERPINC1, CACYBP, LOC105371622, CRYZL2P-SEC16B, ANGPTL1, ENSG00000230124,
XPR1, KIAA1614, ENSG00000228918, RGL1, ARPC5, NIBAN1, RNU7-183P, TPR, ODR4, RO60, UCHL5, GLRX2, KIF21B, AL358473.1, AC103925.1, SHISA4, ELF3, Y_RNA, ACTG1P25, ENSG00000291234, ENSG00000288925, BTG2, BTG2-DT, GOLT1A, ENSG00000226330,
PPP1R15B, ENSG00000288934, SLC41A1, ENSG00000286619, C4BPB, CD46, AL356310.1, NEK2, NEK2-DT, AC096637.1, LPGAT1, LPGAT1-AS1, DTL, INTS7, AL606468.1, LINC02608, PPP2R5A, PACC1, AC092803.4, ENSG00000232809, KCTD3, SLC30A10, EPRS1, MTARC2, DUSP10,
SEPTIN7P13, ENSG00000291068, NVL, ENAH, ENSG00000289602, EPHX1, PYCR2, ENSG00000255835, ACBD3, ENSG00000287627, ZNF678, ARF1, MRPL55, ENSG00000224566, GJC2, TRIM11-AS1, TRIM11, AL139288.1, NUP133, ENSG00000223635, AGT, LINC01132, ENSG00000258082, GNG4, ERO1B,
LGALS8, MTR, FH, KMO, ADSS2, CHCHD4P5, SMYD3, TFB2M, CNST, LINC02897, FGFR3P6, ZNF496, ZNF496-DT, ENSG00000289728, SH3BP5L, MIR3124, GTPBP4, AL359878.1, WDR37, IDI1, AL355303.2, ENSG00000288922, ENSG00000240180, FBH1, ANKRD16,
KIN, ATP5F1C, AL390294.1, ENSG00000289897, RNU6ATAC39P, FAM107B, MINDY3, SKIDA1, AL358780.1, MLLT10, COMMD3, COMMD3-BMI1, PDSS1, SELENOOLP, ENSG00000279212, ENSG00000290014, AL590068.1, ENSG00000289412, ARHGAP12, NRP1, LINC00838, PARD3, ENSG00000226386, AL132657.2, ENSG00000290535,
SEPTIN7P9, ENSG00000230555, PARGP1, TIMM23, SNORA74C-1, NCOA4, MSMB, MAPK8, LOC102724768, CCDC6, ARID5B, ADO, EGR2, FAM241B, AIFM2, TYSND1, SAR1A, PPA1, PCBD1, SEC24C, LOC124902453, CHCHD1, ENSG00000288823, CAMK2G, ADK,
AP3M1, AC063962.1, KAT6B, ZNF503, ZNF503-AS2, AC010997.3, AC010997.2, POLR3A, PPIF, ZCCHC24, ANXA11, CCSER2, BMPR1A, AC067750.1, IFIT3, ENSG00000234043, AL731553.1, IDE, KIF11, RN7SL644P, AL358613.2, ENSG00000232805, CCNJ, Metazoa_SRP, ZDHHC16,
EXOSC1, ABCC2, CPN1, HIF1AN, SEMA4G, ENSG00000288844, FBXW4, AC010789.2, ARMH3, BORCS7, ENSG00000270316, AL358790.1, NT5C2, GSTO1, ADD3, ADD3-AS1, SHOC2, BBIP1, ACSL5, AL158212.5, ENSG00000225292, CCDC186, MIR2110, LOC101927692, SHTN1,
AC023283.1, RAB11FIP2, CASC2, EIF3A, ENSG00000289126, SFXN4, RPS8P4, INPP5F, WDR11, WDR11-DT, TACC2, RNU6-728P, PLEKHA1, CPXM2, ENSG00000232334, LHPP, EDRF1-DT, FANK1, C10orf143, FP565171.1, AL162274.1, PWWP2B, INPP5A, ADGRA1, PRAP1,
FUOM, MTG1, IFITM1, ENSG00000288681, PKP3, SIGIRR, RNH1, RASSF7, LMNTD2, LMNTD2-AS1, DEAF1, EPS8L2, CEND1, SLC25A22, PANO1, CD151, AP006621.1, TSPAN4, CTSD, STIM1, STIM1-AS1, MIR4687, OR52B6, SMPD1, HPX,
PPFIBP2, SYT9-AS1, AC107884.2, DENND5A, WEE1, LINC02709, SBF2-AS1, ENSG00000254554, LINC02547, ENSG00000255400, SOX6, KCNJ11, SAAL1, ENSG00000255254, MRGPRX3, TMEM86A, ZDHHC13, NAV2, FANCF, ARL14EP, ARL14EP-DT, MPPED2, DEPDC7, ABTB2, SLC1A2,
TRIM44, COMMD9, ALKBH3-AS1, AC087521.3, PRDM11, PEX16, MDK, F2, DDB2, AC018410.2, LPXN, MRPL16, FADS3, EEF1DP8, AP003306.1, AP001458.1, GANAB, TAF6L, AP001160.2, TMEM179B, AP001160.3, SLC3A2, SLC22A9, ENSG00000256280, RCOR2,
COX8A, ENSG00000256100, FKBP2, LOC114841035, ESRRA, CCDC88B, AP005273.1, PYGM, ATG2A, GPHA2, ARL2, ARL2-SNX15, NAALADL1, TIGD3, ENSG00000289231, SLC25A45, NEAT1, ENSG00000278050, ENSG00000278144, ENSG00000279243, ZNRD2, ENSG00000260233, MIR4690, SIPA1, RELA,
RELA-DT, AP5B1, YIF1A, B4GAT1-DT, MRPL11, DPP3, ENSG00000255517, CCS, CCDC87, RCE1, PC, SYT12, AP001885.3, GRK2, SSH3, PPP1CA, RPS6KB2, ENSG00000231793, NUDT8, LINC02754, TCIRG1, ENSG00000289908, PPP6R3, CPT1A, LINC01488,
CCND1, AP002761.4, P2RY6, KCNE3, SLCO2B1, ENSG00000255115, USP35, KCTD21, CREBZF, AP003128.1, PICALM, HIKESHI, TMEM135, NAALAD2, ENSG00000278953, ENSG00000281655, CUL5, AP003307.1, ACAT1, AP002433.1, FDX1, AP001781.1, CFAP68, FDXACB1, ENSG00000258529,
TIMM8B, SDHD, ENSG00000255292, TTC12, TTC12-DT, RBM7, C11orf71, ENSG00000255663, APOA5, LNC-RHL1, APOA1, SIK3, AP000936.1, ARCN1, CENATAC, ENSG00000255121, NLRX1, SORL1-AS1, HYLS1, RNU6-874P, PRDM10, PRDM10-DT, ENSG00000254842, ACAD8, THYN1,
SLC6A12, NINJ2, RAD52, ENSG00000289832, ITFG2, ITFG2-AS1, ENSG00000258325, SCNN1A, LTBR, IFFO1, CHD4, ENSG00000285238, PIANP, MLF2, TPI1, EMG1, PHB2, ENSG00000290146, C1S, RBP5, A2M, GABARAPL1, MANSC1, BORCS5, LOH12CR2,
DUSP16, DDX47, GPRC5D-AS1, ARHGDIB, EPS8, CMAS, C2CD5, ENSG00000250166, ETNK1, ETNK1-DT, BICD1, BICD1-AS1, FGD4, KIF21A, SLC2A13, GXYLT1, SLC38A1, SLC38A4-AS1, HDAC7, SENP1, PFKM, TMBIM6, CERS5, DIP2B, ATF1,
TMT1A, ENSG00000289695, AC008121.2, SLC11A2, LETMD1, SMAGP, TAMALIN, AC025259.1, KRT8, AC068888.2, TNS2-AS1, IGFBP6, SOAT2, ENSG00000258074, MYG1, MYG1-AS1, AAAS, ENSG00000179899, PYM1, IKZF4, PA2G4, RPL41, AC034102.7, COQ10A, STAT2,
BAZ2A, ENSG00000278400, INHBE, DDIT3, LOC128125814, MBD6, SLC26A10P, MARCHF9, LINC03235, PPM1H, KICS2, ENSG00000243024, RASSF3, TBC1D30, GNS, ENSG00000288591, CAND1, ENSG00000256678, ENSG00000289595, MDM2, LYZ, CNOT2, PRANCR, CAPS2, ACSS3,
METTL25, CCDC59, DUSP6, AC024909.1, ENSG00000257512, SOCS2, MIR7844, NR2C1, SNRPF, SNRPF-DT, ENSG00000285030, NEDD1, AC007656.4, CHPT1, AC010205.1, WASHC3, PAH, SLC41A2, RNU7-94P, POLR3B, RIC8B, ENSG00000257545, SART3, SSH1, MVK,
MMAB, FAM222A-AS1, AC084876.1, PPTC7, SH2B3, BRAP, ACAD10, ALDH2, ENSG00000257359, TAOK3, PRKAB1, GCN1, AC004263.2, PXN, SIRT4, RNF10, LOC128071547, P2RX7, P2RX4, CAMKK2, ORAI1, AC084018.1, AC084018.2, HPD, LINC02985,
CLIP1, ENSG00000289831, ABCB9, KMT5A, RILPL2, ATP6V0A2, AACS, ENSG00000279650, PUS1, ENSG00000255992, EP400, EP400P1, MPHOSPH8, XPO4, SAP18, LOC124900339, MIR2276, RPL21, ENSG00000234772, ENSG00000275294, MTIF3, ENSG00000289827, ENSG00000247381, LINC00543, ENSG00000289302,
B3GLCT, FOXO1, WBP4, LOC105370174, DNAJC15, ENSG00000237361, ENSG00000280357, LCP1, SUCLA2, SUCLA2-AS1, ITM2B, FNDC3A, SPRYD7, ENSG00000229906, NEK5, LOC101929657, NEK3, ENSG00000290856, AL353660.1, TBC1D4, UCHL3, ENSG00000261553, ENSG00000228002, OBI1, GPC6,
TGDS, IPO5, FARP1, GPR18, CLYBL, RAB20, TUBGCP3, ATP11A, ENSG00000274922, MCF2L, ENSG00000235280, ENSG00000289354, F7, F10, LAMP1, UPF3A, CCNB1IP1, PIP4P1, PNP, RPS26P9, ANG, RNASE4, NDRG2, ARHGEF40, ZNF219,
TMEM253, SUPT16H, LOC107984643, OXA1L, OXA1L-DT, LRP10, PABPN1, ENSG00000258887, DHRS4L2, DHRS4L1, NRL, IRF9, NOVA1, NOVA1-DT, HEATR5A, HEATR5A-DT, DTD2, ENSG00000203546, NUBPL, ENSG00000257155, ENSG00000258897, SPTSSA, SNX6, MBIP, AL132857.1,
TTC6, ENSG00000258671, NEMF, RNU6-189P, ENSG00000214900, ENSG00000289531, SOS2, MAP4K5, ATL1, PYGL, DDHD1, DDHD1-DT, FBXO34, FBXO34-AS1, ACTR10, LINC00216, PSMA3-AS1, TOMM20L, ENSG00000258658, TIMM9, KIAA0586, DAAM1, JKAMP, L3HYPDH, LRRC9,
AL133299.1, SIX1, WDR89, LOC105370532, GPX2, MIR4708, GPHN, ACTN1, SMOC1, ADAM21, SYNJ2BP, SYNJ2BP-COX16, RBM25, AC005225.2, DNAL1, MIDEAS, PTGR2, ENSG00000258653, ZNF410, COQ6, FAM161B, PGF, ACYP1, ZC2HC1C, TMED10,
AL691403.2, JDP2, ENSG00000259319, ENSG00000289918, GPATCH2L, AF111169.2, ENSG00000288762, ENSG00000243225, IRF2BPL, AC007686.3, SNW1, SLIRP-OT1, ADCK1, HISLA, NRDE2, LINC02321, PPP4R3A, RIN3, SERPINA10, SERPINA6, SERPINA1, SERPINA11, SERPINA5, AL049839.3, SYNE3,
SYNE3-AS1, AL137786.3, EVL, ENSG00000258504, AL157871.6, ENSG00000258620, ENSG00000275161, MIR654, MIR300, MIR376B, MIR376A2, MIR376A1, LOC124903387, ANKRD9, EXOC3L4, RNU7-160P, KLC1, PPP1R13B-DT, AL132712.1, ATP5MJ, LINC02280, ADSS1, AL583722.2, ZBTB42, CDCA4,
TEX22, CRIP1, ENSG00000257341, GOLGA6L2, APBA2, AC174469.1, KATNBL1, EMC4, LPCAT4, AQR, ENSG00000261635, TSLIG3B, THBS1, ENSG00000259409, IVD, RPUSD2, GCHFR, INO80, ITPKA, RPAP1, LOC105370791, TMEM87A, GANC, ZNF106, HAUS2,
LRRC57, ENSG00000285942, TTBK2, TMEM62, CCNDBP1, AC068724.1, LOC124903478, MAPDA, LCMT2, TUBGCP4, ZSCAN29, SERF2, MIR1282, AC051619.6, SHF, AC051619.7, RN7SL494P, USP8, TRPM7, LOC128092252, AP4E1, ENSG00000273674, MIR7973-1, MIR7973-2, SCG3,
TMOD3, AC023906.3, ARPP19, LOC107983981, LINC03065, AC025271.3, LIPC, MINDY2, MINDY2-DT, ICE2, RORA-AS1, TPM1, ENSG00000259498, LACTB, SNX1, CIAO2A, ZNF609, ENSG00000243403, SPG21, SLC51B, CLPX, ENSG00000279268, LCTL, SMAD3-AS1, ENSG00000245750,
MIR629, AC026583.1, LINC02204, AC009269.5, UACA, KRT8P9, THSD4, CT62, PKM, ARIH1, ENSG00000261423, STOML1, PML, AC023300.1, ENSG00000275527, CLK3, AC100835.1, EDC3, CYP1A1, COX5A, PRMT2IP, UBE2Q2, IDH3A, IREB2, CTSH,
ST20-MTHFS, ENSG00000288604, MESD, UBE2Q2P1, LINC00933, ZNF592, PDE8A, ABHD2, AC013565.3, RNU7-195P, GDPGP1, CIB1, ENSG00000284626, CRTC3, FES, AC106028.2, AC106028.4, LYSMD4, ENSG00000259579, MPG, HBZP1, WFIKKN1, WDR90, ENSG00000228201, METRN,
HAGHL, CIAO3, UBE2I-AS1, UBE2I, AC120498.9, UNKL, CLCN7, TELO2, MAPK8IP3, LINC00254, ENSG00000289722, GFER, RAB26, MLST8, CCNF, NTN3, PRSS33, FLYWCH2, AC004233.1, AC004233.2, TNFRSF12A, ZNF174, ZSCAN32, IFT38, DNASE1,
TRAP1, LOC105371062, GLIS2-AS1, PAM16, VASN, CORO7-PAM16, CORO7, HMOX2, NMRAL1, ENSG00000140650, TMEM186, LITAF, AC010333.3, LINC02186, AC026401.1, ARL6IP1, ENSG00000260342, COQ7, COQ7-DT, AC099518.6, LOC124903658, ANKS4B, LOC105371123, CRYM, POLR3E,
CDR2, CDR2-DT, OTOAP1, USP31, COG7, LOC124903667, UBFD1, EARS2, TNRC6A, AC133552.5, NSMCE1-DT, SULT1A2, SULT1A1, SH2B1, AC133550.3, SPNS1, ENSG00000261067, ENSG00000291188, ENSG00000198106, ENSG00000289029, PAGR1, ENSG00000281348, CDIPT, TMEM219, TBX6,
GDPD3, MAPK3, SMG1P5, ENSG00000273724, CD2BP2, ENSG00000260219, SEPHS2, ZNF764, SRCAP, SRCAP-AS1, PHKG2, FBXL19, FBXL19-AS1, VKORC1, ENSG00000280160, BCKDK, PRSS36, ZNF843, AC026471.4, TGFB1I1, AC074050.2, CLUHP3, LOC388248, LOC100421259, ORC6,
DNAJA2, DNAJA2-DT, ABCC11, ENSG00000260347, CNEP1R1, MIR6771, LOC124903770, NOD2, LINC02128, ENSG00000245694, AC106742.1, LPCAT2, BBS2, AC026461.3, ENSG00000205360, MT1F, PSME3IP1, CX3CL1, DOK4, ADGRG3, AC018552.2, KATNB1, KIFC3, RNU6-20P, USB1,
MMP15, DYNC1LI2, DYNC1LI2-DT, HSD11B2, AC009061.1, RIPOR1, AC027682.6, CTCF, LOC100505942, ENKD1, C16orf86, TSNAXIP1, RANBP10, NUTF2, ENSG00000261884, LCAT, SLC12A4, ENSG00000261864, SLC7A6, PDPR, DDX19B, ENSG00000260537, ENSG00000279122, ZNF23, ENSG00000247324,
RNU6-208P, HP, AC009075.1, ZFHX3, ZFP1, KARS1, ENSG00000166848, CPHXL, MON1B, NUDT7, WWOX-AS2, LOC112268165, MAF, C16orf46-AS1, ENSG00000279021, AC099524.1, OSGIN1, KLHL36, ZDHHC7, LINC02139, GSE1, COX4I1, EMC8, AC018695.8, C16orf95,
C16orf95-DT, AC105429.1, ZCCHC14, ZCCHC14-DT, CA5A, ZFPM1, GALNS, TRAPPC2L, SLC22A31, ENSG00000287351, ANKRD11, MC1R, CENPBD1P, AFG3L1P, DBNDD1, AC133919.2, ENSG00000277349, GLOD4, MRM3, NXN, RILP, TLCD2, WDR81, MIR22HG, SGSM2,
TSR1, ENSG00000289388, AC006435.1, CLUH, AC005696.1, RAP1GAP2, TRPV3, UBE2G1, GGT6, GLTPD2, ENSG00000280254, PFN1, SPAG7, AC004771.4, MIR6864, MIR6865, CAMTA2, AC004771.3, INCA1, DHX33, ENSG00000262099, TXNDC17, KIAA0753, BACC1, ENSG00000267047,
ENSG00000267532, ASGR1, ACADVL, DLG4, ELP5, CTDNEP1, TMEM102, CHRNB1, SHBG, SAT2, ENSG00000288748, ENSG00000288929, ENSG00000279174, ALOXE3, PER1, VAMP2, TMEM107, ENSG00000266824, MIR4521, SLC25A35, KRABD2, AC135178.4, USP43, AC118755.2, COX10,
COX10-DT, ENSG00000230647, PMP22, PIGL, UBB, SNHG29, ENSG00000277108, ENSG00000225442, PLD6, NT5M, ENSG00000279428, MIEF2, SLC47A1, AKAP10, DHRS7B, TMEM11, TMEM11-DT, ENSG00000266356, TMEM97, ENSG00000273171, VTN, ALDOC, TRAF4, SSH2, AC023389.1,
AC127024.2, RAB11FIP4, PEX12, RASL10B, CCL16, ENSG00000275688, CCL15, GGNBP2, DHRS11, ENSG00000275613, DUSP14, HNF1B, YWHAEP7, SOCS7, MLLT6, AC006449.2, CISD3, PIP4K2B, CWC25, MIR4727, PLXDC1, CACNB1, MIEN1, CSF3, ENSG00000265799,
MED24, CASC3, CDC6, KRT10-AS1, KLHL10, STAT5B, STAT3, CAVIN1, COASY, PSMC3IP, AC067852.5, BECN1, PSME3, MIR6781, AOC4P, LINC00671, RPL27, BRCA1, NBR2, NBR1, ENSG00000267002, ENSG00000267340, TMEM106A, ARL4D, ENSG00000237888,
ETV4, DUSP3, UBTF, RUNDC3A, GPATCH8, CCDC43, ENSG00000279879, DBF4B, GFAP, KIF18B, ENSG00000267334, NMT1, AC015936.2, DCAKD, MIR6784, ENSG00000263293, EFCAB13, SP2, ENSG00000264920, AC018521.6, AC091179.1, TTLL6, ENSG00000251461, PHB1, PDK2,
AC002401.4, ACSF2, CACNA1G, ANKRD40CL, SPAG9, PCTP, SCPEP1, AKAP1, AC007114.2, MSI2-AS1, YPEL2, RNFT1, RNFT1-DT, USP32, DCAF7, ENSG00000288894, SMARCD2, SNORD104, SNHG25, SNORA50C, ENSG00000281311, DDX5, CEP95, ENSG00000266117, ARSG,
ABCA5, ENSG00000227036, AC097641.2, SLC25A19, MYO15B, GALK1, AC087289.5, ACOX1, TEN1, TEN1-CDK3, RNF157-AS1, ENSG00000267518, SPHK1, RHBDF2, MXRA7, JMJD6, METTL23, MFSD11, MIR636, SEC14L1, AC111182.2, TNRC6C, SYNGR2, ENSG00000283914, LOC124900399,
CYTH1, TIMP2, C1QTNF1-AS1, ENSG00000262772, AC100791.1, LINC01979, AC116025.2, GAA, AC120024.1, LOC400627, CHMP6, MIR1250, CEP131, ENSG00000185168, AC110285.5, ENSG00000279692, ACTG1, ENSG00000289182, AC139149.1, PDE6G, CCDC137, OXLD1, AC139530.1, ENSG00000262660, MRPL12,
GCGR, ENSG00000278876, PCYT2, ASPSCR1, GPS1, RFNG, DUS1L, CSNK1D, ENSG00000287737, CD7, NARF, NARF-AS2, ENSG00000279744, FOXK2, FN3K, USP14, ENSG00000176912, YES1, MYOM1, MYL12B, MYL12-AS1, MIR3976HG, MIR4317, NAPG, CHMP1B,
IMPA2, PRELID3A, AP005482.2, RPL36AP49, RNU6-316P, ENSG00000283294, AC011731.1, SLC35D4, SS18, DSC2, ENSG00000265888, RNF125, ENSG00000263917, ENSG00000228835, ENSG00000289867, AC090229.1, EPG5, RNU6-1131P, ACAA2, SCARNA17, ENSG00000267322, SKA1, MBD2, TXNL1, WDR7,
FECH, ENSG00000267396, AC064801.1, LINC01909, CNDP2, ZNF516, ZNF516-DT, ENSG00000282339, ENSG00000282508, PLPP2, MADCAM1, POLRMT, RNF126, AC004156.1, FSTL3, PALM, ENSG00000267530, LOC101928450, PTBP1, TMEM259, RNU6-2, CNN2, ARHGAP45, GPX4, SBNO2,
STK11, CIRBP, AC005330.1, ENSG00000279488, AC005329.2, KLF16, PLEKHJ1, MIR6789, SPPL2B, LSM7, TIMM13, SGTA, ENSG00000288906, TLE5, GNA15-DT, PIP5K1C, EEF2, CREB3L3, EBI3, SH3GL1, LRG1, ENSG00000267385, DPP9, MIR7-3HG, MIR7-3,
TICAM1, PLIN3, UHRF1, FUT6, ALKBH7, CRB3, C3, TRIP10, GPR108, INSR, MAP2K7, AC010336.1, SNAPC2, ELAVL1, ENSG00000289255, RAB11B, MIR4999, RAB11B-AS1, ZNF414, ZNF426, ZNF426-DT, FBXL12, OLFM2, C3P1, SHFL,
AC020931.1, MRPL4, ICAM1, ICAM4, ICAM5, ICAM4-AS1, ICAM3, RAVER1, CDKN2D, LDLR, KANK2, CCDC159, PRKCSH, ODAD3, ECSIT, ZNF627, ENSG00000289985, ZNF823, ZNF440, ENSG00000257355, ZNF878, ZNF442, RPS29P23, GCDH, STX10,
IER2, ENSG00000267598, AC011446.3, RFX1, AC022098.4, PALM3, C19orf67, ENSG00000141858, PRKACA, SMIM46, ASF1B, ADGRL1-AS1, ENSG00000266913, GIPC1, HACL2, PGLYRP2, CYP4F3, CYP4F2, CYP4F11, AP1M1, AC020911.3, MED26, ENSG00000141979, TMEM38A, OCEL1
